Organism: Homo sapiens
Source: miEAA, miRTarBase mature

microRNAs (32):
hsa-miR-30d-3p hsa-miR-4724-5p hsa-miR-6757-5p hsa-miR-30e-3p hsa-miR-511-3p hsa-miR-3163 hsa-miR-129-5p hsa-miR-1277-5p hsa-miR-30a-3p hsa-miR-676-3p hsa-miR-3667-5p hsa-miR-153-5p hsa-miR-4712-3p hsa-miR-1252-3p hsa-miR-574-5p hsa-miR-3157-5p hsa-miR-3662 hsa-miR-297 hsa-miR-4691-3p hsa-miR-296-3p hsa-miR-410-3p hsa-miR-548e-5p hsa-miR-6867-5p hsa-miR-92a-3p hsa-miR-5011-5p
hsa-miR-223-5p hsa-miR-190a-3p hsa-miR-567 hsa-miR-99b-5p hsa-miR-4422 hsa-miR-335-3p hsa-miR-135a-3p

microRNA set: ETV6
